Organism: Homo sapiens
Source: ChEA3 tissue library, upper GI
Content: genes co-expressed with the factor in samples of this tissue

Co-expressed genes (300):
AC093106.4 RP11-511H9.3 RP4-581O6.1 MTND2P8 RP5-890O15.3 AC010646.3 RAB38 HACD1 RP1-199J3.5 AC093698.1 CTD-2287O16.1 FAM197Y9 AC005480.1 ZNF831 UBE2J2 RP11-302F12.1 RP11-529H20.3 DDHD2 SNURF ADNP2 ANKLE1 FOXD4L5 GFRAL MRPS31P4 DMBX1
SOCS5P2 RP11-158I3.1 HMGB1P37 OR1N2 CTC-425K20.1 HOXB8 SNX31 PRKACB C16orf78 BRMS1L MFF GDPD4 RP11-299H22.3 RPL23AP49 DTL LRRC72 RP1-228H13.1 RP4-535B20.2 GNE RAC2 CEP63 WNT11 RPL7P24 RP11-529A4.7 ZNF213
JAM2 MUTYH AC079250.1 HMG20B MYPN MTND5P10 AC009362.2 PKNOX2 CTC-454I21.3 TFCP2 CBX1 PREB RPL21P71 SCML2 MROH9 MTND6P22 RP11-864G5.1 AC005176.2 OCEL1 TIPIN RPL17P41 ADGRL4 ATP6V0C DMC1 STAP1
SLC12A3 DDX53 SAP30 NOC4L SP2 SHARPIN RSPO3 HSD17B1 HLA-DOA WDR93 MCM5 RPL34P31 MTATP8P2 DPPA2 RCAN2 RPL7P6 EMILIN1 TMEM219 PAK4 GRAMD2A TNRC18P2 ZNG1F NAP1L4P3 SPTSSB SNX6
LHFPL3 SLC35D4 BBS10 RTL8B RP11-1099M24.7 ZBTB17 BCAT1 FYTTD1 ZNF20 LRRC37BP1 FGFBP3 GRIK4 ZBED5 ARHGAP22 RPSAP27 SFMBT2 RP1-138B7.4 BLOC1S1 CTD-2245F17.3 SNAI2 APOBEC4 AC092155.1 FMO4 LRRC28 RPL7P58
MTCO3P12 LRRCC1 SYNPR KIAA0825 MEA1 IFITM9P NUP42 AGBL5 CADM4 CTC-512J14.1 ANAPC10P1 CTD-2311M21.2 RP11-551L14.4 MPV17 PTPRVP SEC14L5 CHAMP1 MRPS18A RECQL4 PAQR6 THAP2 CYP2B6 SLC13A1 WDR41 MAP1LC3C
FASTK ANGPTL1 WDR5B ANXA13 EBF4 AC012454.4 HDHD5 AFG2A PPP2R2A OR7A5 PSMC1P3 ZNF543 NDC80 YAE1 RP5-1198O20.5 PPP2R5D TRAF3IP3 DDX50 NUSAP1 ZNF18 RP11-348H3.5 TIPRL HES2 ATP5F1EP2 RASSF8
SLC36A2 EMCN WDCP CHMP2B INIP SGCA HES4 RPS26P31 KB-67B5.12 BMS1P15 IFI16 NUDT12 SPATS2 CENPQ GALNT5 UBALD1 AC136616.1 POLR3C PJA2 ACOT2 HMGB1P10 PDSS2 TEX30 RPL10AP6 DHDDS
MAPK14 PA2G4 SLC27A5 CCDC141 NR2F1 GPN2 FBXL15 CD209 MFAP1 EIF3J LIN37 HRG CFAP206 TRIML2 CCT4 COX14 ANO5 PLAA GPATCH4 LRRC3B KRT8P33 TATDN2 PLCB4 AP3M1 RAD1
ADAMTS2 KIF5A CENPL CPVL EXOSC1 DET1 SLC10A7 NLRP12 ZNF233 ZDHHC7 STOM ANGEL2 LSM11 SF3B4 EEF1DP3 CTB-134H23.3 SLC25A42 TRIM36 TLE1 FHL3 L3MBTL2 ZNF28 COL20A1 CRIPTO MAGEE1
RP11-432B6.3 DUSP19 THOC7 GREB1 LURAP1 STN1 RP11-745O10.4 ZNF483 TBC1D22B VPS26B METTL24 RORC EIF4EBP1 GOT1 CTXND1 DMRTC1 EOLA2 HAS2 SRP54-AS1 CCBE1 CLSPN RGS17 GPR3 MT-ATP8 RP11-266I3.1
RGPD5 NUDT17 ATAD2 PRXL2C PDE4D RAB31 RP11-717K11.2 RP11-177B4.1 ETAA1 DDX12P EPHA3 CCDC40 FST NEXN HS3ST5 ZNF358 EXO1 DDIT3 PCDHAC1 MCUB NDUFA6 LHX9 CD86 SEPTIN10 R3HDM2P2

Transcription factor: ZNF728 (zinc finger protein 728)
